SJSA1 BONE
Homo sapiens, Enrichr library Cancer Cell Line Encyclopedia

Set type: genes highly expressed in a cancer cell line relative to other lines
Resource: https://portals.broadinstitute.org/ccle/home

Genes (117):
EMILIN1 DDIT3 PLCB2 CPZ SNTG2 AGAP2-AS1 CD248 ATP23 CTDSP2 FOXF1 ADGRB1 KCNE1 CCDC184 SARDH CCL26 TSFM LOC100499489 MARCHF9 LOC100506542 GLI1 ITIH3 TBX18 NKX2-2 DRD1 LOC100506655
RYR3 TAFA5 CARMN FGF19 LHX8 MRGPRF MARS1 CTIF KISS1 RGS22 LOC283404 PAMR1 COL11A1 GPR55 ING1 TMEM119 PDLIM3 ENPEP GIPC3 IL11 HS3ST5 RASL12 NSAP11 PRDM6 DTX3
CARS2 SLC38A4 EMID1 NAXD CYYR1 HSPB3 SOX30 PFKM SLC13A1 FOXD2 PIP4K2C LOC100506731 C11orf96 TMC1 SBSPON PDPN ACTC1 COLEC12 MYOCD KERA GPR183 OS9 SLC26A10P SUN3 TSSC4
SFTA1P TSPAN31 LYNX1 NPTX2 BTN2A1 XK SAMD11 CNN1 HEYL DCTN2 ALPL PTCH1 FOXF2 ASB8 SNAI1 PAK6-AS1 METTL1 MDM2 IP6K3 MYT1L MBD6 PCBP3 TEX11 APPL2 WFDC1
EEF1AKMT3 TBX15 PP12719 CDK4 SOX18 LOC100506013 COL13A1 NPPB B4GALNT1 FMO3 NPAS4 RBM20 TNN CYS1 ACTG2 FNDC1 C1QTNF2
